# BL3564 (CDK5RAP3)

Organism: Homo sapiens
Source: Harmonizome dataset NURSA Protein Complexes
Set type: protein complex
Association: protein-protein complex associations by identification of protein in complex recovered using IP-MS
Measurement: protein complex by immuno-precipitation followed by mass spectrometry

Genes (249):
SCAF8, RRP12, RPS3, NUMA1, TRIP13, MAD1L1, DSG1, FLG2, RPL13, ZNF24, FUS, EEF1G, HSPA2, ELF2, EEF1E1, SPAG5, CPD, MYH9, DIABLO, EIF4A1, RRN3, VIM, TUBA1B, PRDX1, RBM39,
KCTD3, RPRD2, PCMTD1, PAXIP1, JUP, LGALS7B, SF3B2, EXOSC5, CBLL1, ADSS1, DYNC1H1, HSPA8, FNBP4, DARS1, DDX17, DDX5, SFPQ, RAD50, TOP1, GTF2I, MARS1, DDX23, TPX2, ARHGEF2, RBM27,
RPL7, HNRNPA1, PARP1, GSTP1, RPS4X, ACTG1, MYL6, PCBP1, HSPA1L, DHX38, PRPF31, TUBB6, RFC1, KIF14, PHF8, TUBA1C, SNRNP200, HDLBP, CDC5L, RPS14, PRKD2, POLR1A, RFC5, NR2C2, ELOA,
HCFC1, NFRKB, DCD, TARDBP, RPL11, TXN, RBM15, SNRPN, ZNF639, BLM, HSPA5, RAVER1, RUVBL2, CLASP2, HNRNPM, EIF2S1, LYZ, NOLC1, KHDRBS1, U2SURP, EEF1A1, DLAT, HLTF, NONO, FHL3,
DDX3Y, RUVBL1, TOP2B, NSUN4, TUBB4B, ARF4, LARS1, TUBA3E, CCAR2, TAF10, HSPA1A, HNRNPA2B1, ARL1, RBBP4, H2BC12, RARS1, KIF23, TUBB2A, FAM218A, HNRNPU, RBM25, COPZ1, KIFC1, ABCF1, NUCLEOLIN,
RFX5, UBQLN4, DHX9, EEF1A2, SERPINA12, NMNAT1, PRPF40A, KARS1, DDX21, ACTB, EXOSC9, NPM1, PNO1, RPS18, EIF4A3, SEPTIN8, TRIM28, ACTL6A, PRPF6, WTAP, RACGAP1, NDRG1, CLASP1, PBRM1, DDX3X,
YWHAQ, DDB1, BABAM1, RFC2, C4A, NR2C1, HNRNPA3, HSP90AB1, TARBP1, UBC, CDK9, HBS1L, DDX56, SART1, MYL12B, PRPF8, MKI67, EPRS1, SRRM1, RPL23, HSPB1, RFC4, IARS1, HEATR1, RPLP2,
RAB1A, UBTF, RPL22, NAT10, SMC1A, PTBP1, SEPTIN9, SF3B1, RPS8, VIRMA, HSP90AA1, DDX46, EIF5B, FLNA, RPL4, PRPF19, NHP2, EXOSC10, DDX19B, INTS7, HNRNPR, RAB33B, RPL12, RFC3, HSPA6,
EFTUD2, DMD, HSPA1B, CSRP3, RPL8, EWSR1, RIF1, HSPD1, TBL3, TPR, B3GLCT, KIAA1958, MATR3, HRNR, ATAD5, NUP153, WDR36, TUBB, TCOF1, AIMP1, MIDEAS, H4C16, AHNAK, POLDIP3, PCBP2,
SHKBP1, TUBA4A, ANLN, CLTC, U2AF1, ACTC1, MSH6, PDHX, TOP2A, DSP, CDK12, LMNA, SMARCE1, KIF2C, XIAP, PRC1, CCT4, H2AZ2, FBL, SYMPK, INF2, RPL13A, HNRNPK, ACTG2
